Organism: Homo sapiens
Source: Enrichr library PheWeb 2019
Set type: genes mapped to variants associated with a trait
Resource: http://pheweb.sph.umich.edu/

Genes (21):
- AC079612.1
- ANKRD28 (ankyrin repeat domain 28)
- ANO4 (anoctamin 4)
- BTD (biotinidase)
- CCDC39 (coiled-coil domain 39 molecular ruler complex subunit)
- COLQ (collagen like tail subunit of asymmetric acetylcholinesterase)
- DACH2 (dachshund family transcription factor 2)
- DEFA5 (defensin alpha 5)
- EBLN1 (endogenous Bornavirus like nucleoprotein 1)
- EXOC2 (exocyst complex component 2)
- FREM3 (FRAS1 related extracellular matrix 3)
- IL4R (interleukin 4 receptor)
- LINC03122 (long independently transcribed non-coding RNA 3122)
- MYLIP (myosin regulatory light chain interacting protein)
- NFIB (nuclear factor I B)
- PLEKHH2 (pleckstrin homology, MyTH4 and FERM domain containing H2)
- RBFOX1 (RNA binding fox-1 homolog 1)
- SLIT2 (slit guidance ligand 2)
- SMG1 (SMG1 nonsense mediated mRNA decay associated PI3K related kinase)
- TCF4 (transcription factor 4)
- TET2 (tet methylcytosine dioxygenase 2)

Set: Anemia in neoplastic disease
